Sacrococcygeal Teratoma
Homo sapiens, Harmonizome dataset DisGeNET Gene-Disease Associations

Link: https://www.disgenet.org/browser/0/1/0/C0559459
Set type: disease
Association: gene-disease associations curated from genetic association studies
Measurement: genetic association by data aggregation from genome-wide association and other genetic association studies

Genes (7):
AFP, APC2, MNX1, NIPBL, NSD1, SETBP1, SETD2
